Organism: Homo sapiens
Source: miEAA, miRPathDB GO Molecular function mature

microRNAs (13):
- hsa-miR-1246
- hsa-miR-144-5p
- hsa-miR-148a-3p
- hsa-miR-199a-5p
- hsa-miR-200b-3p
- hsa-miR-30c-5p
- hsa-miR-3162-3p
- hsa-miR-425-5p
- hsa-miR-4489
- hsa-miR-524-3p
- hsa-miR-525-3p
- hsa-miR-574-3p
- hsa-miR-99b-3p

microRNA set: tau protein binding
